SRP19
Homo sapiens, miEAA, NPInter mature

microRNAs (103):
hsa-miR-129-2-3p, hsa-miR-132-3p, hsa-miR-370-3p, hsa-miR-204-5p, hsa-miR-485-3p, hsa-miR-10a-3p, hsa-miR-4307, hsa-miR-1305, hsa-miR-581, hsa-miR-26a-2-3p, hsa-miR-548a-5p, hsa-miR-1306-3p, hsa-miR-455-3p, hsa-miR-9-3p, hsa-miR-3065-3p, hsa-miR-617, hsa-miR-382-5p, hsa-miR-345-5p, hsa-miR-216a-3p, hsa-miR-548i, hsa-miR-548c-3p, hsa-miR-767-3p, hsa-miR-367-3p, hsa-miR-133a-3p, hsa-miR-93-3p,
hsa-miR-623, hsa-miR-15b-3p, hsa-miR-331-3p, hsa-miR-27b-3p, hsa-miR-22-3p, hsa-miR-888-3p, hsa-miR-548a-3p, hsa-miR-141-3p, hsa-miR-548e-3p, hsa-miR-382-3p, hsa-miR-498-5p, hsa-miR-3164, hsa-miR-33a-3p, hsa-miR-559, hsa-miR-1251-5p, hsa-miR-519e-3p, hsa-miR-1256, hsa-miR-4304, hsa-miR-548u, hsa-miR-205-3p, hsa-miR-500b-5p, hsa-miR-2115-3p, hsa-miR-544a, hsa-miR-548w, hsa-miR-515-3p,
hsa-miR-548h-5p, hsa-miR-509-3p, hsa-miR-133b, hsa-miR-1297, hsa-miR-3145-3p, hsa-miR-452-3p, hsa-miR-362-3p, hsa-miR-153-3p, hsa-miR-578, hsa-miR-323a-3p, hsa-miR-20a-3p, hsa-miR-642a-5p, hsa-miR-548x-3p, hsa-miR-548q, hsa-miR-548b-3p, hsa-miR-138-1-3p, hsa-miR-509-3-5p, hsa-miR-30e-3p, hsa-miR-202-3p, hsa-miR-1236-3p, hsa-miR-502-3p, hsa-miR-138-2-3p, hsa-miR-511-5p, hsa-miR-653-5p, hsa-miR-139-3p,
hsa-miR-3143, hsa-miR-548f-3p, hsa-miR-4312, hsa-miR-493-3p, hsa-miR-488-3p, hsa-miR-26b-3p, hsa-miR-2113, hsa-miR-599, hsa-miR-570-3p, hsa-miR-3183, hsa-miR-582-3p, hsa-miR-144-3p, hsa-miR-448, hsa-miR-4282, hsa-miR-1976, hsa-miR-212-3p, hsa-miR-543, hsa-miR-548d-3p, hsa-miR-1910-5p, hsa-miR-296-3p, hsa-miR-592, hsa-miR-3681-3p, hsa-miR-548j-5p, hsa-miR-7-2-3p, hsa-miR-211-5p,
hsa-miR-217-5p, hsa-miR-579-3p, hsa-miR-33b-3p
